Abnormal Oral Cavity Morphology
Homo sapiens, Harmonizome dataset DisGeNET Gene-Disease Associations

Link: https://www.disgenet.org/browser/0/1/0/C4025887
Set type: disease
Association: gene-disease associations curated from genetic association studies
Measurement: genetic association by data aggregation from genome-wide association and other genetic association studies

Genes (12):
- CAVIN1 (caveolae associated protein 1)
- PPARG (peroxisome proliferator activated receptor gamma)
- FOS (Fos proto-oncogene, AP-1 transcription factor subunit)
- CAV1 (caveolin 1)
- BSCL2 (BSCL2 lipid droplet biogenesis associated, seipin)
- PTPN22 (protein tyrosine phosphatase non-receptor type 22)
- PRTN3 (proteinase 3)
- HLA-DPA1 (major histocompatibility complex, class II, DP alpha 1)
- CTLA4 (cytotoxic T-lymphocyte associated protein 4)
- HLA-DPB1 (major histocompatibility complex, class II, DP beta 1)
- AGPAT2 (1-acylglycerol-3-phosphate O-acyltransferase 2)
- CARD14 (caspase recruitment domain family member 14)
